syncytium formation by mitosis without cytokinesis
Arabidopsis thaliana, Gene Ontology annotations

The formation of a syncytium, a mass of cytoplasm containing several nuclei enclosed within a single plasma membrane, by one or more rounds of nuclear division without cytokinesis.

Identifier: GO:0000769
Parent terms: is a cell cycle comprising mitosis without cytokinesis
Aspect: biological process
Evidence codes: IMP mutant phenotype

Genes annotated directly (1):
- pBRP2 (Cyclin-like family protein): acts upstream of or within, IMP PMID:21390310
